Organism: Sus scrofa
Source: Gene Ontology annotations
Aspect: biological process
Evidence codes: IEA electronic annotation

Genes annotated directly (1):
- LRRK2 (leucine rich repeat kinase 2): involved in, IEA

Further genes annotated to more specific terms (1):
PAX2

GO term: regulation of kidney size
Any process that modulates the size of a kidney.
Identifier: GO:0035564
Parent terms: is a regulation of anatomical structure size; part of kidney morphogenesis
Child terms with annotated genes: regulation of metanephros size (1)
